Relations of Homo sapiens ECEL1 in MSigDB transcription factor motif sets, through Pathway Commons

ECEL1 has its expression controlled by HMGA1; HSF1; IRF7; LEF1; MAZ; SPZ1; STAT5A; STAT5B; STAT6; YY1; ZHX2.